# PLK1

Organism: Homo sapiens
Source: Harmonizome dataset Hub Proteins Protein-Protein Interactions
Set type: hub protein
Association: protein-hub protein associations from aggregated protein-protein interaction data
Measurement: association by data aggregation

polo-like kinase 1.  (NCBI Entrez Gene Database, 5347)

Genes (159):
ANAPC1, ANAPC4, ANAPC7, ANKRD28, ANKRD44, ANKRD52, ASPM, AURKA, BABAM1, BICD1, BICD2, BIRC5, BIRC6, BORA, BRCA2, BTN1A1, BUB1, BUB1B, CCNB1, CDC16, CDC23, CDC25B, CDC25C, CDC27, CDC6,
CENPU, CEP41, CEP55, CEP97, CHEK2, CHFR, CLIP1, CLSPN, CTBP1, CTNNB1, CYLD, DCTN1, DCTPP1, DNAJB9, DVL2, ECT2, ERCC4, ERCC6L, ESPL1, EVI5, FABP3, FADD, FBXO5, GET4, GORASP1,
GTF3C3, GTSE1, HAUS1, HAUS3, HAUS4, HAUS5, HAUS8, HSF1, IKBKB, IKBKG, IRS1, KAT7, KIF23, KIF24, KIZ, KNSTRN, LPL, MAD1L1, MAGED1, MAP3K8, MAP9, MAPKAPK2, MAVS, MCM2, MCM3,
MCM7, MDM2, MYC, MYT1, NEDD1, NINL, NPM1, NSUN2, NUDC, NUP214, OSBPL6, PAK1, PIN1, PINX1, PITPNM1, PKMYT1, PLEKHG6, PLK1, PPP6R2, PRC1, PRKG1, PRRC1, PSMA1, PSMA2, PSMA3,
PSMA4, PSMA5, PSMA6, PSMA7, PSMB1, PSMB2, PSMB3, PSMB4, PSMB5, PSMB6, PSMB7, PTHLH, RACGAP1, RAI14, RAN, RANBP2, RANGAP1, RASGRF1, RB1CC1, RECQL5, RGPD4, RGPD8, SGO1, SLX1B, SLX4,
SLX4IP, SNCA, SNCB, SPAG5, SPAG9, SRPX, STK10, STK3, STXBP4, SUMO1, TANK, TERF1, TMF1, TOP2A, TOP3A, TOPBP1, TOPORS, TP53, TP73, TPT1, TRIOBP, TSC1, TSC2, TUBA4A, TUBB,
TUBB2A, TUBG1, UBC, ULK2, USP20, VIM, WDCP, WEE1, YY1

Link: http://www.ncbi.nlm.nih.gov/gene/5347
